Organism: Sus scrofa
Source: Gene Ontology annotations
Aspect: biological process
Evidence codes: IEA electronic annotation; ISS sequence or structural similarity

Genes annotated directly (2):
- FCER1G (Fc epsilon receptor Ig): involved in, IEA
- SYK (spleen associated tyrosine kinase): involved in, IEA; ISS

GO term: serotonin secretion by platelet
The regulated release of serotonin by a platelet or group of platelets.
Identifier: GO:0002554
Parent terms: is a serotonin secretion involved in inflammatory response; is a establishment of localization in cell; is a exocytic process; part of platelet degranulation
